4-hydroxy-4-methyl-2-oxoglutarate aldolase activity
Arabidopsis thaliana, Gene Ontology annotations

Catalysis of the reactions: 4-hydroxy-4-methyl-2-oxoglutarate = 2 pyruvate, and 2-hydroxy-4-oxobutane-1,2,4-tricarboxylate = oxaloacetate + pyruvate.

Identifier: GO:0047443
Parent terms: is a oxo-acid-lyase activity
Aspect: molecular function
Evidence codes: IEA electronic annotation

Genes annotated directly (3):
- AT5G16450 (Ribonuclease E inhibitor RraA/Dimethylmenaquinone methyltransferase): enables, IEA
- AT3G02770 (Ribonuclease E inhibitor RraA/Dimethylmenaquinone methyltransferase): enables, IEA
- AT5G56260 (Ribonuclease E inhibitor RraA/Dimethylmenaquinone methyltransferase): enables, IEA
